Organism: Mus musculus
Source: Enrichr library MGI Mammalian Phenotype 2017
Set type: genes associated with a phenotype

Genes (10):
Ap1b1, Dnah11, Dnah5, Drc4, Hydin, Nme7, Odad2, Odad3, Pcsk5, Ropn1l

Gene set: MP:0011055 abnormal respiratory motile cilium physiology
